# GOBP_GLYCOLYTIC_PROCESS_THROUGH_GLUCOSE_6_PHOSPHATE

Organism: Mus musculus
Source: MSigDB 2026.2.Mm, GO biological process

glycolytic process through glucose-6-phosphate

Members (26):
Pgk1, Pfkm, Gpi1, Pfkp, Galk1, Gapdhrt2, Pkm, Hk2, Hk1, Tpi1, Foxk1, Pfkl, Gpr87, Eno2, Bcl2l13, Yap1, Pgam1, Gapdh, Gale, Eno1, Galt, Gapdhrt, Pgam2, Eno3, Foxk2,
Aldoa

Exact source: GO:0061620
